# BXPC3

Organism: Homo sapiens
Source: Harmonizome dataset CCLE Cell Line Gene Expression Profiles
Set type: cell line
Association: gene-cell line associations by differential expression of gene across cell lines
Measurement: gene expression by microarray

Human pancreatic adenocarcinoma cell line, established from a 61 year old human female. (BRENDA Tissue and Enzyme Source Ontology, BTO_0001861)

High expression (259):
GARIN5A, SPRR2C, HMGB3P1, SPRR2A, LPCAT4, MMP28, CSTL1, HMGB4, AQP3, ZNF219, GJB5, CBLC, ERF, AK8, CNN2, CRNN, H3-4, SCGB1A1, ACTN4, CLCA3P, TMEM204, RRAS, CLEC4C, ANKRD53, CXCL11,
EFHD2, MMP9, IZUMO2, TSPAN16, KLK13, KLC3, HS3ST1, RARG, GJB3, SOX7, IL33R, POLR1G, PPP1R13L, ULBP2, SRD5A1, EFNB1, DHRS1, MPZL2, LILRA1, MECR, CDC42EP5, LOC340017, DEDD2, KRT6C, SMCO1,
STPG3, KRT17, TINAGL1, IGHV3-73, SPRR1A, PCDHGB6, IGFL1, ANXA2P3, ADAM3A, PORCN, IL1RN, NOL6, TMEM212, ARHGAP23, CEACAM7, DHRS9, LRRC8A, SPRR1B, PADI3, EMC10, PLXNA1, LYNX1, CNOT12, FST, GPR20,
KNCN, ANKRD31, CCDC190, FXYD3, CAPNS1, CNKSR1, CCDC61, CFAP97D1, IFFO2, SLC37A2, IL36G, LOC100506406, CLCA4, TMPRSS4, BAG3, SLC9A1, PTK6, LDHAL6B, B3GNT7, NOSIP, IRF3, SACK1C, AGBL3, OPA3, SPINK7,
POTEKP, THBD, PAX7, UPK3B, FGFBP1, PLTP, TMPRSS11D, S100A11, NEUROG2, TRAV36DV7, CLTB, MIP, GIMAP4, HES4, GDPD2, SNRPB, BSG, WFDC5, KRT4, MFN2, SDR16C5, PML, NUDT22, PKP3, KRT13,
H2AC15, SYT8, COL4A6, MUC2, RNF19B, SRPX2, FLJ31356, LYLDT1, ARFRP1, RRP7A, SERINC2, TRIM7, IGFBP6, SELENOW, DUOX2, ELF4, MTMR11, HPR, KRT24, VSIG2, CYP2S1, DEFB129, VILL, C1QTNF6, PIWIL1,
CAPNS2, PLEKHA1, TNP2, RXRA, KRABD1, NECTIN2, TPRG1L, ZNF366, C4orf36, MANBAL, DUSP7, SLC35C1, KRT82, GRK5, ITPKC, CEACAM1, TTLL9, AUNIP, ADAM8, CD177, BLCAP, ETHE1, SPRR3, P2RY2, KRT35,
SPINK5, DNAH3, FPGS, PI3, PLLP, LOC284933, ARL4D, ARHGEF16, HCAR1, TMEM216, GABRG2, PRMT1, KBTBD12, TMEM234, FRMD8, MYF5, PPDPF, GKN1, CEACAM6, ARF3, LYPLA2, ANXA11, TNFSF11, NEUROD2, OPRPN,
KLK11, TNFRSF10A-DT, CST3, BCL2L12, MYOC, LSAMP-AS1, TAPBPL, STARD5, TEKTL1, REDIC1, MICALL1, XCR1, PAK6-AS1, LMOD3, CXCL17, RHOD, SOX15, LOC100506016, PRICKLE3, LUZP1, CHCT1, MGC27382, CXCL10, SEMA4B, IFI27,
AJUBA, CLDN18, GIMAP6, PNKP, ADH7, C1orf116, MUSK, NECTIN1, NEK11, EDN3, LOC154872, LPCAT3, CPTP, APOBEC3A, TMEM277P, IRF6, PPP4C, ACOT11, LETM2, SACK1D, S1PR5, LOC100506557, PJA1, CDC50B, AP2S1,
KISS1, PPP1R3A, ANO1, SERPINB3, SERPINB5, ASZ1, IL18R1, MC3R, TBX6

Low expression (330):
ASCC1, ANAPC16, PSAP, HUWE1, AKAP6, PXT1, LMX1A, CX3CR1, APOA5, CPSF3, POU5F1P4, SSMEM1, ACP1, INSRR, ZBTB21, PPM1L, SNORA74A, USP47, GALNT15, PRAMEF12, MRGPRG-AS1, FOXE3, C9orf163, LOC100506895, ZNF396,
LDB2, FAM114A2, FAM163A, IQCF1, LOC646214, SLC35E3, KIDINS220, LOC648691, UNK, PRDM15, ME2, LRRC37B, LENG8, MEX3C, DNAI1, ADCYAP1, ERICH4, SUGP2, LINC00685, SIRT4, MMP26, CUL9, TRIM52, FAM8A1, CRB2,
WDPCP, ARL16, TTLL1, CACFD1, RNASEH1, RPL32P3, CPO, ANKRD26P3, UVSSA, CHCHD3, LOC388942, LOC100507419, GNG3, CDPF1, TATDN3, CEP68, MAP2K4, PODNL1, MDM4, TAF1B, SGSH, MEG3, ZNF638, TMEM184C, NR2E1,
SCAF4, FER, LOC100506124, BLTP3B, CLDN2, GGNBP2, CNNM2, PTCD3, DLX4, DUSP19, MYL2, FLJ39080, LOC148696, CD81, C1QTNF9, IGKV1D-8, SVOP, BKGD, INE1, PM20D1, MIR4453HG, LOC440704, POMT1, NEK8, NRIP2,
LINC00445, GATB, FGF21, NOL10, ZNF132, SPINK2, TRAPPC12, LINC02961, LOC100131564, SYNE3, ISLR, SAXO6, ZNF789, CLC, USP30, FRRS1L, NAA15, YY2, LIPI, FAM13B, FBXO9, SEC31B, KRT72, C14orf39, LRCH3,
TLK2, UQCC6, FHIP1B, USP6, PRR3, LOC100507194, LOC221122, CDKN2A-AS1, KANSL3, ECM2, TFAP2E, TBX4, PPID, TTC13, LRRC15, BBS7, DCAF6, LINC00593, PHLPP2, XRCC2, HLA-DRB6, TIGD1, ADH1B, SYNGAP1, NSRP1,
CHST1, RCOR3, MIR3682, THBS3, EBLN2, PAMR1, BCL9, SUCO, GABRB2, MTMR4, KRT33B, ZDHHC17, CRIPAK, PABPC1L, LOC100507283, LPIN1, C2CD4C, ZNF37A, RPPH1, CD40LG, OTUD3, ZNF554, NDUFAF7, H3C7, KRTAP1-5,
GAA, SAP30BP, LOC149373, PROSER3, BTBD6, DMTF1, UGT2B15, NT5C1B, LOC100131347, PIKFYVE, RUFY3, SMAD4, CHAT, PNISR, USP32, RSAD1, GK, GRP, SLC22A9, C2orf72, PTPRCAP, WDR19, DNAJC27, FAM13C, VENTXP1,
GON4L, APC, ANKRD23, ZNF639, CHRM2, KCTD7, P2RY13, LOC100506351, ADAM17, UPK1A, CLHC1, EXOC4, LOC100652972, ST8SIA5, KLHL9, HSPB2, GUSBP11, LOC155060, FAM215A, KLRB1, KLKB1, GNAT2, GPA33, ZNF182, FNIP1,
NCOA1, AQP10, FRA10AC1, CSAD, CELF6, NKTR, LOC100134368, BLTP1, ARMCX4, AQP7, TMEM100, TECPR1, LOC100507291, ROCK2, TSNAX, SSTR3, AFDN-DT, APCS, TSPOAP1, RPS6KC1, CFAP36, CRMP1, ZNF70, GSTA4, KCNK9,
MSL1, CHRNA3, RAD21-AS1, PRMT9, ATP6AP1L, STX18, INPP4A, KIAA1755, HTT, GABRR3, CEP19, SLN, RPS6KB1, MED1, ARHGAP6, CEP43, MTNAP1, COA5, LEFTY1, SPMIP9, CCHCR1, TBCE, FXR1, MYLK-AS1, BEX1,
NCBP2, ZNF771, CFAP410, CD38, OR3A3, ADH6, ZMAT4, UBXN7, ERCC6, LARS1, TWIST2, GUCY1A2, OR1F1, DTWD2, FBXO10, LNPK, GNA13, YJU2B, LOC100505718, CLTC-IT1, CNTN3, OR5E1P, RAPGEF6, ANGEL2, MALAT1,
PF4, RIC8B, CPB2, FLJ21369, CALHM3, LOC286083, MCM3AP, CCDC125, LINC00051, ZSWIM7, NPY6RP, NAT9, PHOSPHO2, CEP350, NODAL, HDGFL3, EVC, DNHD1, LOC100505549, ZNF23, NEUROD1, GORAB, MADCAM1, P2RY8, ACAT1,
ZNF251, ZFP2, ZNF562, LINC00597, CCNJ
